Organism: Homo sapiens
Source: Alliance of Genome Resources disease annotations
Evidence codes: IAGP association of genotype and phenotype

Associated genes (1):
- CLCN5 (Cl-/H+ antiporter 5): implicated, IAGP

Disease: X-linked nephrolithiasis type I
A renal tubular transport disease characterized by proximal renal tubular reabsorptive failure, hypercalciuria, nephrolithiasis, and renal insufficiency with absence of rickets that has material basis in hemizygous or homozygous mutation in the CLCN5 gene on chromosome Xp11.23.
Identifier: DOID:0111798
Synonyms: Nephrolithiasis 1; NEPHROLITHIASIS, X-LINKED RECESSIVE; Nephrolithiasis, X-Linked Recessive, Type 1; NPHL1; Urolithiasis, X-Linked Recessive, Type 1; X-linked nephrolithiasis with renal failure
Parent terms: is a X-linked recessive disease; is a calcium oxalate nephrolithiasis; is a kidney failure; is a renal tubular transport disease
